# tRNA transcription by RNA polymerase III

Organism: Rattus norvegicus
Source: Gene Ontology annotations
Aspect: biological process
Evidence codes: IBA biological aspect of ancestor; ISO sequence orthology

The synthesis of transfer RNA (tRNA) from a DNA template by RNA polymerase III (Pol III), originating at a Pol III promoter.

Genes annotated directly (1):
- Polr3a (RNA polymerase III subunit A): involved in, IBA; ISO

Genes annotated directly: involved in, IBA (5):
- Polr3d (RNA polymerase III subunit D)
- Polr2f (RNA polymerase II, I and III subunit F)
- Polr2e (RNA polymerase II, I and III subunit E)
- Polr2l (RNA polymerase II, I and III subunit L)
- Polr2sl1 (RNA polymerase II, I and III subunit like 1)

Identifier: GO:0042797
Synonyms: tRNA transcription from Pol III promoter; tRNA transcription from RNA polymerase III promoter
Parent terms: is a transcription by RNA polymerase III; is a tRNA transcription
